Gene set: client
Species: Homo sapiens
Database: Harmonizome dataset GeneRIF Biological Term Annotations
Set type: biological term
Association: gene-biological term associations from literature-supported statements describing functions of genes
Measurement: association by literature curation

Genes (50):
- AHSA1 (activator of HSP90 ATPase activity 1)
- AKT1 (AKT serine/threonine kinase 1)
- ATR (ATR checkpoint kinase)
- AXL (AXL receptor tyrosine kinase)
- BAG3 (BAG cochaperone 3)
- BCAP31 (B cell receptor associated protein 31)
- BIRC2 (baculoviral IAP repeat containing 2)
- CALM1 (calmodulin 1)
- CAMKMT (calmodulin-lysine N-methyltransferase)
- CAV1 (caveolin 1)
- CDC37 (cell division cycle 37, HSP90 cochaperone)
- CHEK1 (checkpoint kinase 1)
- CLU (clusterin)
- CRYAA (crystallin alpha A)
- CRYAB (crystallin alpha B)
- DYSF (dysferlin)
- EGFR (epidermal growth factor receptor)
- EPHA2 (EPH receptor A2)
- ERO1B (endoplasmic reticulum oxidoreductase 1 beta)
- FGFR3 (fibroblast growth factor receptor 3)
- GSK3B (glycogen synthase kinase 3 beta)
- HOPX (HOP homeobox)
- HSP90AA1 (heat shock protein 90 alpha family class A member 1)
- HSP90AB1 (heat shock protein 90 alpha family class B member 1)
- HSPA1A (heat shock protein family A (Hsp70) member 1A)
- HSPA8 (heat shock protein family A (Hsp70) member 8)
- HSPB1 (heat shock protein family B (small) member 1)
- IRF3 (interferon regulatory factor 3)
- JAK1 (Janus kinase 1)
- JAK2 (Janus kinase 2)
- KCNH2 (potassium voltage-gated channel subfamily H member 2)
- MAPK7 (mitogen-activated protein kinase 7)
- MIF (macrophage migration inhibitory factor)
- NDRG1 (N-myc downstream regulated 1)
- NOD1 (nucleotide binding oligomerization domain containing 1)
- NOS3 (nitric oxide synthase 3)
- NR3C1 (nuclear receptor subfamily 3 group C member 1)
- NTRK1 (neurotrophic receptor tyrosine kinase 1)
- PDIA6 (protein disulfide isomerase family A member 6)
- PTGES3 (prostaglandin E synthase 3)
- SEC24C (SEC24 homolog C, COPII component)
- SERPINH1 (serpin family H member 1)
- SLC6A4 (solute carrier family 6 member 4)
- SNCA (synuclein alpha)
- STIP1 (stress induced phosphoprotein 1)
- STUB1 (STIP1 homology and U-box containing protein 1)
- TBK1 (TANK binding kinase 1)
- TCL1A (TCL1 family AKT coactivator A)
- TP53 (tumor protein p53)
- WTAP (WT1 associated protein)
